# MRPS11

Organism: Homo sapiens
Source: miEAA, miRTarBase mature

microRNAs (4):
- hsa-miR-124-3p
- hsa-miR-92a-1-5p
- hsa-let-7b-5p
- hsa-miR-15b-5p
